Organism: Gallus gallus
Source: Gene Ontology annotations
Aspect: biological process
Evidence codes: IEA electronic annotation

Genes annotated directly (3):
- DDB1 (damage specific DNA binding protein 1): involved in, IEA
- FN1 (fibronectin 1): involved in, IEA
- HSPD1 (heat shock protein family D (Hsp60) member 1): involved in, IEA

GO term: biological process involved in interaction with symbiont
An interaction between two organisms living together in more or less intimate association. The term symbiont is used for the smaller (macro) of the two members of a symbiosis; the various forms of symbiosis include parasitism, commensalism and mutualism.
Identifier: GO:0051702
Parent terms: is a biological process involved in symbiotic interaction
